MYB33 (AT5G06100)
Arabidopsis thaliana, AGRIS AtRegNet

Unconfirmed direct targets, activated (1):
LFY
